Pathway: Hemostasis
Species: Rattus norvegicus
Database: Reactome, Enrichment Map gene sets
Identifier: R-RNO-109582.1
Note: members projected from human orthologs

Genes (591):
A1bg, A2m, AABR07008876.1, AABR07034730.2, AABR07060971.1, AABR07061001.1, AABR07065782.1, AABR07065808.1, AABR07065812.2, AABR07065813.1, Aamp, Abcc4, Abhd12, Abhd6, Actg1, Actn1, Actn2, Actn4, Adra2a, Adra2b, Adra2c, Ahsg, Ak3, Akap1, Akap10,
Akt1, Alb, Aldoa, Angpt1, Angpt2, Angpt4, Anxa2, Anxa5, Apbb1ip, Aplp2, Apoa1, Apob, Apoh, Apool, App, Arrb1, Arrb2, Atp1b1, Atp1b2, Atp1b3, Atp2a1, Atp2a2, Atp2a3, Atp2b1, Atp2b2,
Atp2b3, Atp2b4, Bcar1, Brpf3, Bsg, C1qbp, Calm3, Capza1, Capza2, Capzb, Carmil1, Cav1, Cbx5, Cd109, Cd177, Cd244, Cd36, Cd44, Cd47, Cd48, Cd63, Cd74, Cd84, Cd9, Cdc37l1,
Cdc42, Ceacam1, Ceacam6, Cenpe, Cfd, Cgm4, Chid1, Clec1b, Clec3b, Clu, Crk, Csk, Ctsw, Cxadr, Cyb5r1, Cyrib, Dagla, Daglb, Dgka, Dgkb, Dgkd, Dgke, Dgkg, Dgkh, Dgki,
Dgkk, Dgkq, Dgkz, Dock10, Dock11, Dock2, Dock3, Dock4, Dock5, Dock6, Dock7, Dock8, Dok2, Ecm1, Egf, Ehd1, Ehd2, Ehd3, Endod1, ENSRNOG00000062324, ENSRNOG00000062682, ENSRNOG00000062762, ENSRNOG00000062853, ENSRNOG00000062915, ENSRNOG00000062976,
ENSRNOG00000063148, ENSRNOG00000063329, ENSRNOG00000063340, ENSRNOG00000063341, ENSRNOG00000063422, ENSRNOG00000063550, ENSRNOG00000063572, ENSRNOG00000063707, ENSRNOG00000063791, ENSRNOG00000064041, ENSRNOG00000064061, ENSRNOG00000064085, ENSRNOG00000064245, ENSRNOG00000064481, ENSRNOG00000064582, ENSRNOG00000065160, ENSRNOG00000065181, ENSRNOG00000065237, ENSRNOG00000065406, ENSRNOG00000065564, ENSRNOG00000065629, ENSRNOG00000065670, ENSRNOG00000065675, ENSRNOG00000065690, ENSRNOG00000065855,
ENSRNOG00000066010, ENSRNOG00000066072, ENSRNOG00000066203, ENSRNOG00000066380, ENSRNOG00000066406, ENSRNOG00000066431, ENSRNOG00000066785, ENSRNOG00000066812, ENSRNOG00000066814, ENSRNOG00000066904, ENSRNOG00000066922, ENSRNOG00000066926, ENSRNOG00000066971, ENSRNOG00000067010, ENSRNOG00000067025, ENSRNOG00000067233, ENSRNOG00000067273, ENSRNOG00000067516, ENSRNOG00000067603, ENSRNOG00000067643, ENSRNOG00000067679, ENSRNOG00000067883, ENSRNOG00000068055, ENSRNOG00000068059, ENSRNOG00000068381,
ENSRNOG00000068499, ENSRNOG00000068847, ENSRNOG00000069193, ENSRNOG00000069427, ENSRNOG00000069491, ENSRNOG00000069766, ENSRNOG00000069828, ENSRNOG00000069901, ENSRNOG00000069940, ENSRNOG00000070091, ENSRNOG00000070192, ENSRNOG00000070244, ENSRNOG00000070247, ENSRNOG00000070810, ENSRNOG00000070812, ENSRNOG00000070816, ENSRNOG00000070832, ENSRNOG00000070933, ENSRNOG00000071049, ENSRNOG00000071091, Epcam, Esam, F10, F11, F11r,
F12, F13a1, F13b, F2, F2r, F2rl2, F2rl3, F3, F7, F8, F9, Fam3c, Fcamr, Fcer1g, Fermt3, Fga, Fgb, Fgg, Fgr, Flna, Fn1, Fyn, Gas6, Gata1, Gata2,
Gata3, Gata4, Gata5, Gata6, Glg1, Gna11, Gna13, Gna14, Gna15, Gnai1, Gnai2, Gnai3, Gnaq, Gnat3, Gnb1, Gnb2, Gnb3, Gnb4, Gnb5, Gng10-ps1, Gng11, Gng12, Gng3, Gng4, Gng5,
Gng7, Gng8, Gngt1, Gp1ba, Gp1bb, Gp5, Gp6, Gp9, Gpc1, Grb14, Grb2, Grb7, Gtpbp2, H3c15, H3f3b, Habp4, Hdac1, Hdac2, Hgf, Hmg20b, Hras, Hrg, Igf1, Igf2, Ighl4,
Igkv2-112l1, Igkv8-30l1, Igkvl-ps6, Igkvl10, Igkvl12, Igkvl13, Iglc1, Igll1, Inpp5d, Irag1, Islr, Itga2b, Itga3, Itga4, Itga5, Itga6, Itgal, Itgav, Itgax, Itgb1, Itgb2, Itgb3, Itih3, Itih4, Itpk1,
Itpr1, Itpr2, Itpr3, Jak2, Jam2, Jam3, Jaml, Jchain, Jmjd1c, Kdm1a, Kif11, Kif12, Kif13b, Kif15, Kif16b, Kif18a, Kif18b, Kif19, Kif1a, Kif1b, Kif1c, Kif20a, Kif20b, Kif21a, Kif21b,
Kif22, Kif23, Kif26a, Kif26b, Kif27, Kif28, Kif2a, Kif2b, Kif2c, Kif3a, Kif3b, Kif3c, Kif4a, Kif4b, Kif5a, Kif5b, Kif6, Kif9, Kifap3, Kifc1, Kifc2, Klc1, Klc2, Klc3, Klc4,
Klkb1, Kng1, Kras, L1cam, Lamp2, Lat, Lck, Lcp2, Lefty1, Lefty2, Lgals3bp, Lhfpl2, LOC100909964, Lrp8, Ly6g6f, Lyn, Maff, Mafg, Mag, Maged2, Manf, Mapk1, Mapk14, Mapk3, Mertk,
Mfn1, Mfn2, Mgll, Mif, Mmp1, Mmrn1, Mpig6b, Nfe2, Nhlrc2, Nos1, Nos2, Nos3, Nras, Ola1, Olr1, Orm1, P2rx1, P2rx2, P2rx3, P2rx4, P2rx5, P2rx6, P2rx7, P2ry1, P2ry12,
Pafah2, Pcdh7, Pcyox1l, Pde10a, Pde11a, Pde1a, Pde1b, Pde2a, Pde5a, Pde9a, Pdgfa, Pdgfb, Pdpk1, Pdpn, Pecam1, Pf4, Phactr2, Phf21a, Pik3ca, Pik3cb, Pik3cg, Pik3r1, Pik3r2, Pik3r3, Pik3r5,
Pik3r6, Pla2g4a, Plat, Plau, Plaur, Plcg1, Plcg2, Plek, Plg, Ppbp, Ppia, Ppil2, Ppp2ca, Ppp2cb, Ppp2r1a, Ppp2r1b, Ppp2r5a, Ppp2r5b, Ppp2r5c, Ppp2r5d, Ppp2r5e, Prcp, Prkaca, Prkacb, Prkar1a,
Prkar1b, Prkar2a, Prkar2b, Prkca, Prkcb, Prkcd, Prkce, Prkcg, Prkch, Prkcq, Prkg1, Prkg2, Proc, Procr, Pros1, Prtn3, Psap, Psg29, Psgb1, Ptgir, Ptk2, Ptpn1, Ptpn11, Ptpn6, Qsox1,
Rab27b, Rab5a, Rac1, Rac2, Racgap1, Rad51b, Rad51c, Raf1, Rap1a, Rap1b, Rapgef3, Rapgef4, Rarres2, Rasgrp1, Rasgrp2, Rbsn, Rcor1, Rhoa, Rhob, Rhog, S100a10, Sccpdh, Scg3, Sdc1, Sdc2,
Sdc3, Sdc4, Selenop, Sell, Selp, Selplg, Serpina1, Serpina4, Serpina5, Serpinb2, Serpinb6a, Serpinb8, Serpinc1, Serpind1, Serpine1, Serpine2, Serpinf2, Serping1, Sh2b1, Sh2b2, Shc1, Sirpa, Sirpal1, Sirpb2, Slc16a1,
Slc16a3, Slc16a8, Slc3a2, Slc7a10, Slc7a11, Slc7a5, Slc7a6, Slc7a7, Slc7a8, Slc7a9, Slc8a1, Slc8a2, Slc8a3, Sod1, Sos1, Sparc, Spn, Spp2, Src, Srgn, Sri, Stx4, Stxbp2, Stxbp3, Syk,
Sytl4, Tagln2, Tbxa2r, Tek, Tex264, Tf, Tfpi, Tgfb1, Tgfb2, Tgfb3, Thbd, Thbs1, Timp1, Timp3, Tln1, Tmsb4x, Tmx3, Tnfrsf10b, Tor4a, Trem1, Trpc3, Trpc7, Tuba4a, Vav1, Vav2,
Vav3, Vcl, Vegfa, Vegfb, Vegfc, Vegfd, Vpreb1a, Vpreb1b, Vpreb3, Vps45, Vti1b, Wdr1, Yes1, Ywhaz, Zfpm1, Zfpm2
